iModulon: Molybdopterin iModulon
Species: Escherichia coli K-12 MG1655
Database: iModulonDB, dataset precise815
Regulator: Molybdopterin
Category: Cofactor Metabolism
Overlap with the known regulon: precision 100%, recall 80%
Method: independent component analysis of an RNA expression compendium
Expression variance explained: 0.14%

Member genes:
- moaB (b0782): MoaB protein [Coenzyme transport and metabolism]
- moaC (b0783): cyclic pyranopterin monophosphate synthase [Coenzyme transport and metabolism]
- moaD (b0784): molybdopterin synthase sulfur carrier subunit [Coenzyme transport and metabolism]
- moaE (b0785): molybdopterin synthase catalytic subunit [Coenzyme transport and metabolism]
